centromeric DNA binding
Saccharomyces cerevisiae S288C, Gene Ontology annotations

Binding to a centromere, a region of chromosome where the spindle fibers attach during mitosis and meiosis.

Identifier: GO:0019237
Synonyms: centromere binding
Parent terms: is a sequence-specific double-stranded DNA binding
Aspect: molecular function
Evidence codes: IBA biological aspect of ancestor; IDA direct assay; IEA electronic annotation; IPI physical interaction

Genes annotated directly (14):
- CBF1 (Cbf1p): enables, IDA PMID:11222754; IDA PMID:2057354; IDA PMID:2249662; IDA PMID:9407032
- CBF2 (Cbf2p): enables, IDA PMID:9407032
- CDC5 (polo kinase CDC5): enables, IDA (happens during mitotic S phase; happens during mitotic M phase) PMID:27226485
- CEP3 (Cep3p): enables, IDA PMID:10352012
- CNN1 (centromere-binding protein CNN1): enables, IDA PMID:22561345; IDA PMID:22561346
- CSE4 (centromeric DNA-binding histone H3-like protein CSE4): enables, IDA PMID:11063678; IDA (part of mitotic cell cycle) PMID:23623551
- FKH1 (forkhead family transcription factor FKH1): enables, IDA PMID:10683251
- ISW2 (DNA translocase): enables, IDA PMID:23468649
- MIF2 (Mif2p): enables, IDA PMID:18701705; IDA PMID:9407032; IEA; IBA
- MLH3 (mismatch repair protein MLH3): enables, IBA
- PIF1 (DNA helicase PIF1): enables, IDA (happens during mitotic S phase) PMID:30442759
- RIF1 (DNA-binding protein RIF1): enables, IDA PMID:30104203
- RRM3 (DNA helicase): enables, IDA (happens during mitotic S phase) PMID:30442759
- WIP1 (Wip1p): enables, IDA PMID:22561346

Complexes and other annotated entities (1):
- CBF3 complex: enables, IPI PMID:15090617
